Organism: Homo sapiens
Source: miEAA, miRTarBase mature

microRNAs (98):
- hsa-miR-1180-5p
- hsa-miR-1203
- hsa-miR-1251-5p
- hsa-miR-1301-5p
- hsa-miR-15a-5p
- hsa-miR-15b-5p
- hsa-miR-16-5p
- hsa-miR-1909-3p
- hsa-miR-1914-3p
- hsa-miR-195-5p
- hsa-miR-2467-3p
- hsa-miR-25-5p
- hsa-miR-30a-5p
- hsa-miR-30d-5p
- hsa-miR-3144-5p
- hsa-miR-3150b-3p
- hsa-miR-3151-5p
- hsa-miR-3165
- hsa-miR-3180
- hsa-miR-3180-3p
- hsa-miR-3190-3p
- hsa-miR-3191-3p
- hsa-miR-3196
- hsa-miR-32-5p
- hsa-miR-328-5p
- hsa-miR-342-5p
- hsa-miR-4283
- hsa-miR-4285
- hsa-miR-4446-3p
- hsa-miR-4466
- hsa-miR-4467
- hsa-miR-4468
- hsa-miR-4492
- hsa-miR-4498
- hsa-miR-4505
- hsa-miR-4508
- hsa-miR-4651
- hsa-miR-4652-5p
- hsa-miR-4664-5p
- hsa-miR-4669
- hsa-miR-4689
- hsa-miR-4707-3p
- hsa-miR-4721
- hsa-miR-4722-5p
- hsa-miR-4731-5p
- hsa-miR-4768-3p
- hsa-miR-4781-5p
- hsa-miR-4784
- hsa-miR-484
- hsa-miR-486-3p
- hsa-miR-491-5p
- hsa-miR-5001-5p
- hsa-miR-504-3p
- hsa-miR-5194
- hsa-miR-551a
- hsa-miR-551b-3p
- hsa-miR-5787
- hsa-miR-6079
- hsa-miR-608
- hsa-miR-6081
- hsa-miR-6132
- hsa-miR-637
- hsa-miR-6502-5p
- hsa-miR-658
- hsa-miR-662
- hsa-miR-671-5p
- hsa-miR-6722-3p
- hsa-miR-6733-3p
- hsa-miR-6738-5p
- hsa-miR-675-5p
- hsa-miR-6756-5p
- hsa-miR-6766-5p
- hsa-miR-6782-5p
- hsa-miR-6795-5p
- hsa-miR-6804-5p
- hsa-miR-6810-5p
- hsa-miR-6816-3p
- hsa-miR-6816-5p
- hsa-miR-6820-5p
- hsa-miR-6822-3p
- hsa-miR-6828-5p
- hsa-miR-6836-5p
- hsa-miR-6847-5p
- hsa-miR-6858-5p
- hsa-miR-6880-5p
- hsa-miR-6885-5p
- hsa-miR-6887-5p
- hsa-miR-7-5p
- hsa-miR-7108-3p
- hsa-miR-7109-5p
- hsa-miR-7114-3p
- hsa-miR-7154-3p
- hsa-miR-762
- hsa-miR-8071
- hsa-miR-92a-2-5p
- hsa-miR-92a-3p
- hsa-miR-92b-3p
- hsa-miR-92b-5p

microRNA set: REXO1
